# methyldopa

Organism: Homo sapiens
Source: DSigDB
Evidence: PubChem bioassay activity

Targets (25):
- ABCB1 (ATP binding cassette subfamily B member 1)
- ALDH1A1 (aldehyde dehydrogenase 1 family member A1): Potency 5.6234 uM; Potency 17.7828 uM
- ALPL (alkaline phosphatase, biomineralization associated)
- BAZ2B (bromodomain adjacent to zinc finger domain 2B): Potency 15.8489 uM
- BLM (BLM RecQ like helicase): Potency 17.7828 uM
- CASP6 (caspase 6): AC50_uM 39.23 uM
- CBX1 (chromobox 1): Potency 1.8888 uM
- EHMT2 (euchromatic histone lysine methyltransferase 2): Potency 0.4467 uM; Potency 1.4125 uM; Potency 2.5119 uM
- ESR2 (estrogen receptor 2)
- FEN1 (flap structure-specific endonuclease 1): Potency 0.8437 uM
- GAPDH (glyceraldehyde-3-phosphate dehydrogenase)
- GMNN (geminin DNA replication inhibitor): Potency 2.8184 uM
- MPHOSPH8 (M-phase phosphoprotein 8): Potency 1.8888 uM
- MPI (mannose phosphate isomerase)
- POLB (DNA polymerase beta): Potency 1.122 uM; Potency 1.4125 uM
- POLI (DNA polymerase iota): Potency 2.2387 uM; Potency 2.5119 uM; Potency 25.1189 uM
- POLK (DNA polymerase kappa): Potency 2.6679 uM; Potency 8.9125 uM
- PSIP1 (PC4 and SRSF1 interacting protein 1)
- RGS4 (regulator of G protein signaling 4): Potency 26.6795 uM
- SAE1 (SUMO1 activating enzyme subunit 1)
- TDP1 (tyrosyl-DNA phosphodiesterase 1): Potency 11.2202 uM
- TRA (T cell receptor alpha locus)
- UBA2 (ubiquitin like modifier activating enzyme 2)
- UBE2I (ubiquitin conjugating enzyme E2 I)
- UHRF1 (ubiquitin like with PHD and ring finger domains 1)
